Organism: Homo sapiens
Source: Harmonizome dataset CCLE Cell Line Gene CNV Profiles
Set type: cell line
Association: gene-cell line associations by copy number variation of gene across cell lines
Measurement: copy number variation by microarray

High copy number (128):
ZNF519, AKR1B15, AKR1B10, BANK1, SMAD9, GTF2H5, SERAC1, SYNJ2-IT1, DYNLT1, SYNJ2, TULP4, MIR3918, LINC00305, SERPINB8, HMSD, SERPINB10, SERPINB2, EZR, SYTL3, LOC400654, LOC284294, MBD1, CXXC1, CFAP53, MIR4320,
SKA1, MYO5B, LOC100505549, ONECUT2, FECH, NARS1, ST8SIA3, BOD1L2, LINC-ROR, SERPINB7, MIR122, MIR3591, TMEM181, TXNL1, CDH20, MIR4529, LOC100505474, PMAIP1, LINC01630, CCDC68, RAB27B, SNORD58A, RPL17, SNORD58C, SNORD58B,
MIR1539, TCF4, RPL17-C18orf32, C18orf32, ACAA2, SCARNA17, MAPK4, MC4R, LIPG, MRO, ME2, ELAC1, SERPINB5, SERPINB12, SERPINB13, SERPINB4, VPS4B, ZCCHC2, KDSR, PHLPP1, ALPK2, ZNF532, SERPINB11, ZBTB7C, TNFRSF11A,
MEX3C, CCBE1, DCC, LMAN1, CPLX4, RAX, RELCH, MIR4743, OACYLP, RNF152, MALT1, HDHD2, ATP5F1A, IER3IP1, WDR7, SMAD2, ARK2N, GRP, SEC11C, HAUS1, SNORA37, MBD2, C18orf54, STARD6, POLI,
PIAS2, PIGN, ELOA3P, ELOA3BP, ELOA2, ELOA3DP, KATNAL2, DYM, BCL2, ARK2C, MIR4744, DYNAP, LOXHD1, SYT4, SMAD7, NEDD4L, CTIF, MIR4319, SETBP1, SLC6A10P, PSTPIP2, ST8SIA5, SLC14A1, PIK3C3, RIT2,
SIGLEC15, EPG5, SERPINB3

Low copy number (346):
SP110, CNTN2, BCL2L11, SLC37A2, MYLK, LINC00593, MIR629, SP140, ELP6, SP140L, TLE3, SP100, MIR4435-2HG, IGLL5, ACOXL, PPEF1, AKNA, PLA1A, SRGAP2B, GLB1, DENND1A, FBXL21P, FAM86HP, FGGY, TRAK1,
CACNA1G, DBR1, SOX14, CLDN18, A4GNT, FTMT, PRR23B, MRAS, ESYT3, FOXL2, FOXL2NB, PRR23A, PISRT1, BPESC1, EFCAB11, RNF7, GRK7, RASA2, TRIM42, ATP1B3, SHC2, DIPK2A, MRPS22, COPB2, PIK3CB,
PRR23C, CEP70, NME9, ARMC8, PXYLP1, XRN1, ATR, LRIG1, RBP2, RBP1, ZNF280A, ZNF280B, CYP4F30P, SLC9A9-AS1, SPSB4, LOC100507389, PAQR9, LOC100289361, TRPC1, CHST2, FAIM, SLC25A36, GK5, RUVBL1, SEC61A1,
LOC653712, RAB7A, TPRA1, MCM2, ACAD9, RPN1, LINC01565, SRPRB, C3orf36, PRKX, NMNAT3, LOC648691, PRAME, CFC1, TRH, PLSCR2, PLSCR4, TMCC1-DT, PLS1, CFAP92, IL20RB, ACKR4, UBA5, NPHP3, GP9,
RAB43, CNBP, ISY1, ISY1-RAB43, MIR548AQ, ABTB1, PODXL2, KBTBD12, DNAJB8-AS1, LOC90246, GATA2, DNAJB8, ELL2, CDV3, TF, BFSP2, RYK, AMOTL2, MIR4788, ANAPC13, KY, CEP63, GPR137B, TMCC1, GGTLC2,
POM121L1P, ASTE1, PLOD2, U2SURP, MSL2, H1-8, RHO, DNAJC13, HMCES, COPG1, EFCC1, PLSCR5, ZIC1, ZIC4, SNORA7B, MBD4, NUP210P1, IFT122, TXNRD3, SLC35G2, NCK1, PIK3R4, COL6A4P2, MIR548I1, HEBP1,
H1-10-AS1, H1-10, ACP3, PPP2R3A, C3orf22, CHST13, KLF15, SLCO2A1, STXBP5-AS1, TBL1Y, MIR5704, COL6A6, LINC01205, C3orf85, LINC00488, SNORA58, DPPA2, DPPA4, MYLK-AS1, HSPBAP1, SLC49A4, LOC100129550, PLSCR1, NPHP3-AS1, MUC13,
ZPLD1, NFKBIZ, RPL32P3, GAP43, PLXNA1, UROC1, CFAP100, ZXDC, ALDH1L1-AS1, TOPBP1, NUDT16, NUDT16L2P, LOC339874, TEX55, B4GALT4, UPK1B, TAGLN3, SLC9C1, C3orf52, MIR567, GCSAM, TMPRSS7, CD200R1, ZBED2, GTPBP8,
SLC35A5, RMP64, CCDC80, CD200R1L, CFAP44-AS1, QTRT2, ZNF80, DRD3, EFCAB12, ATP2C1, MRPL3, NECTIN3-AS1, FAM86JP, PLXND1, BCR, DTX3L, PARP14, PARP15, PCOLCE2, CD86, IQCB1, GOLGB1, ALG1L1P, MIR5092, HEG1,
SNX4, OSBPL11, TFDP2, LOC152225, MIR4796, CHCHD6, ROPN1B, MGLL, ALDH1L1-AS2, SLC41A3, PLCXD2, ABHD10, TIGIT, NAA50, SPICE1, MIR4446, SIDT1, USF3, MIR568, OPCML, LINC00636, RETNLB, NECTIN3, ATP6V1A, MIR5002,
KPNA1, WDR5B, FAM162A, PDIA5, ZBTB38, MIR198, LRRC58, ILDR1, CFAP91, COX17, NR1I2, NDUFB4, HGD, RABL3, SLC15A2, STXBP5L, EAF2, ZNF148, UMPS, CCDC14, ROPN1, CD96, ALDH1L1, MIX23, CSTA,
EEFSEC, MIR650, IGSF11-AS1, TIMMDC1, TMEM39A, ADPRH, POGLUT1, CD80, BTLA, PHLDB2, CCDC191, ZDHHC23, ZBTB20-AS1, CFAP44, CCDC54, BBX, LINC00635, TRAT1, HHLA2, CIP2A, GALNTL5, CASR, PARP9, GPR156, POPDC2,
ARGFX, HCLS1, DZIP1L, ITGB5, SLC12A8, LINC00882, ADCY5, DZIP3, IFT57, ATG3, GSK3B, ACAD11, NPHP3-ACAD11, CD47, IGSF11, BOC, CBLB, MYH15, CD200, FSTL1, POLQ, MORC1, GTF2E1, ARHGAP31, STAG1,
PCYT1B, KIT, MIR3134, JARID2, ALCAM, GRAMD1C, HACD2, RAB6B, NEK11, SLC9A9, SEC22A, SEMA5B, RPL34-DT, GUCA1C, TMEM108, CDK19, RGS7, SLC8A1, FBXO40, COL6A5, DHFR2

Gene set: MINO
cell line derived from haematopoietic_and_lymphoid_tissue (Cancer Cell Line Encyclopedia)
